Organism: Schizosaccharomyces pombe
Source: Gene Ontology annotations
Aspect: cellular component
Evidence codes: IBA biological aspect of ancestor; IDA direct assay; IEA electronic annotation; IPI physical interaction; NAS non-traceable author statement

Genes annotated directly (3):
- mre11: part of, IDA PMID:22705791; NAS PMID:22705791; IEA; IBA
- nbs1: part of, IPI with mre11 PMID:12944482; IDA PMID:22705791; NAS PMID:22705791; IEA; 1 more
- rad50 (DNA repair protein Rad50): part of, NAS PMID:22705791; IPI with mre11 PMID:30104346; IEA; IBA

GO term: Mre11 complex
Trimeric protein complex that possesses endonuclease activity; involved in meiotic recombination, DNA repair and checkpoint signaling. In Saccharomyces cerevisiae, the complex comprises Mre11p, Rad50p, and Xrs2p; complexes identified in other species generally contain proteins orthologous to the Saccharomyces cerevisiae proteins.
Identifier: GO:0030870
Synonyms: MRN complex; MRX complex; Rad50 complex; RAD50-MRE11-NBN complex; Rad50-Rad32-Nbs1 complex; RMX complex
Parent terms: is a nuclear protein-containing complex
